GO term: folic acid transmembrane transporter activity
Species: Candida albicans SC5314
Database: Gene Ontology annotations
Description: Enables the transfer of folic acid (pteroylglutamic acid) from one side of a membrane to the other. Folic acid is widely distributed as a member of the vitamin B complex and is essential for the synthesis of purine and pyrimidines.
Identifier: GO:0008517
Synonyms: folate transmembrane transporter activity; folate transporter activity; vitamin B9 transporter activity; vitamin M transporter activity
Parent terms: is a dicarboxylic acid transmembrane transporter activity; is a modified amino acid transmembrane transporter activity; is a vitamin transmembrane transporter activity
Aspect: molecular function
Evidence codes: ISS sequence or structural similarity

Genes annotated directly (1):
- CAALFM_C305380WA (uncharacterized protein): enables, ISS PMID:19055746
